# PMC6592166-thnov09p4141s4.xlsx-LC001 Down 194 sigGenes log2TE-geneSymbol

Organism: Homo sapiens
Source: Enrichr library Rummagene signatures
Set type: gene sets mined from supplementary tables of open-access papers
Resource: https://rummagene.com/

Labelled down (205):
ABCE1, ACSM3, ADPRM, AHCY, ARFGEF1, ASPM, ATG4C, BAZ1A, BRWD3, BTF3, CAPRIN1, CCNC, CCNG1, CCT8, CEP192, CEP57, CFAP68, CFL2, CLNS1A, COMMD6, COPB1, COPG2, COPS2, COX7A2L, COX7B,
COXFA4, CPNE3, CS, CSDE1, CSE1L, CSTF1, CUL2, CUL4B, DAP3, DELE1, DIS3, DNAJB4, DNM1L, DPH5, EEF1A1, EEF1A1P5, EIF2A, EIF2AK4, EIF2S3, EIF2S3B, EIF3E, EIF3G, EIF3H, EIF3L, EIF3M,
EIF4A2, ELOVL2, ELOVL5, EPRS1, ESD, EXOC6, FBXO9, FNDC3A, FXR1, GAPDH, GBE1, GBP1, GBP2, GBP3, GDI2, GMPR2, GRB14, GTF3C3, HADHA, HNMT, HSD17B11, HSPA8, HSPD1, IDE, IFITM1,
IFITM3, IGBP1, IGBP1C, IMPDH2, INPP1, INTS13, INTS8, IPO11, IPO5, IPO7, ITPRID2, LARP4, LETMD1, LIAS, LRPPRC, LTA4H, MARCHF7, METAP2, MMADHC, NAE1, NBEAL1, NDUFAF1, NMD3, NOA1, NPM1,
NR1H4, NUP35, OGT, OLA1, OMA1, ORC3, OSTC, OXR1, PABPC1, PABPC3, PCBP2, PDCD6IP, PEX1, PFDN5, PGM3, PHF3, PIGF, PMPCB, PPA1, PPIL3, PPP1CC, PRIM1, PSMA1, PSMG2, PWP1,
RABGGTB, RACK1, RANBP6, RARS1, RBM22, RMDN1, RMND1, RPL10A, RPL14, RPL15, RPL22L1, RPL26, RPL26L1, RPL27A, RPL29, RPL30, RPL35A, RPL37, RPL5, RPLP0, RPLP0P6, RPS13, RPS18, RPS21, RPS25,
RPS29, RPS4X, RPSA, RPSA2, RPUSD4, RSL1D1, RSL24D1, RTRAF, RWDD2B, SEC11A, SEC24A, SLC25A16, SLC25A3, SLC25A5, SLC40A1, SMAP1, SNX6, STARD4, STEAP1, STEAP1B, SWT1, TAF9B, TARS1, TCAIM, THNSL1,
TMEM14B, TMEM14C, TMEM14DP, TMEM14EP, TMEM97, TMTC3, TOMM70, TPP2, TRAF7, TRAPPC8, TRMT10C, TTPA, TXNL1, UAP1, UBD, UGP2, UQCRC2, UQCRH, UQCRHL, USO1, VIRMA, VPS13A, VPS13B, VWA8, XRN2,
YEATS4, ZBTB6, ZDHHC4, ZFYVE16, ZNF277

Study: PMC6592166
